# mesangial cell-matrix adhesion

Organism: Macaca mulatta
Source: Gene Ontology annotations
Aspect: biological process
Evidence codes: IEA electronic annotation; ISS sequence or structural similarity

The binding of a mesangial cell to the extracellular matrix via adhesion molecules. A mesangial cell is a cell that encapsulates the capillaries and venules in the kidney.

Genes annotated directly (2):
- CCL21 (C-C motif chemokine ligand 21): involved in, IEA
- CD34 (CD34 molecule): involved in, ISS

Identifier: GO:0035759
Parent terms: is a cell-matrix adhesion
